Gene list: Ollier disease
Species: Homo sapiens
Database: Enrichr library Jensen DISEASES
Set type: genes associated with a disease
Resource: http://diseases.jensenlab.org/

Genes (14):
ACP5, ANKS1B, EXT2, GALNT3, IDH1, IDH2, IHH, PPFIBP1, PTH1R, PTHLH, PTPN11, RCN3, TDP1, YEATS2
